Organism: Rattus norvegicus
Source: Gene Ontology annotations
Aspect: biological process
Evidence codes: ISO sequence orthology

Genes annotated directly (1):
- Kash5 (KASH domain containing 5): acts upstream of or within, ISO

Further genes annotated to more specific terms (14):
- Atm (ATM serine/threonine kinase)
- Cep63 (centrosomal protein 63)
- Fbxo47 (F-box protein 47)
- Majin (membrane anchored junction protein)
- Mei1 (meiotic double-stranded break formation protein 1)
- Mlh1 (mutL homolog 1)
- Rad21l1 (RAD21 cohesin complex component like 1)
- Spdya (speedy/RINGO cell cycle regulator family member A)
- Spo11 (SPO11 initiator of meiotic double strand breaks)
- Sun1 (Sad1 and UNC84 domain containing 1)
- Terb1 (telomere repeat binding bouquet formation protein 1)
- Terb2 (telomere repeat binding bouquet formation protein 2)
- Terf1 (telomeric repeat binding factor 1)
- Ube2b (ubiquitin-conjugating enzyme E2B)

GO term: chromosome localization to nuclear envelope involved in homologous chromosome segregation
The directed movement of a chromosome to the nuclear envelope that contributes to homologous chromosome segregation and precedes synapsis.
Identifier: GO:0090220
Synonyms: chromosome localisation to nuclear envelope involved in homologous chromosome segregation
Parent terms: is a chromosome localization; part of homologous chromosome segregation
Child terms with annotated genes: meiotic telomere clustering (15)
